# cell size: decreased (part 2 of 2)

Organism: Saccharomyces cerevisiae S288C
Source: Saccharomyces Genome Database phenotype annotations

The size of the cell.

Genes whose perturbation gives this phenotype, continued:
- RPS10A: null, systematic mutation set, mutant is among the smallest 5% of haploid deletion strains PMID:12089449
- HCR1: null, homozygous diploid, large-scale survey, small cell size; moderate defect PMID:11452010
- HXK2: null, systematic mutation set, mutant is among the smallest 5% of haploid deletion strains PMID:12089449; null, classical genetics PMID:33022992; null, classical genetics, reduction in cell size along with a decrease in glucose uptake rate PMID:39879976
- MRPL37: null, systematic mutation set, mutant is among the smallest 5% of haploid deletion strains PMID:12089449
- SRL3: unspecified, classical genetics, insertion of a naturally occurring polymorphism from S288C into the W303 background results in cells PMID:36406959
- LSM1: null, homozygous diploid, large-scale survey, small cell size; moderate defect PMID:11452010
- ISA2: null, systematic mutation set, mutant is among the smallest 5% of haploid deletion strains PMID:12089449
- RPS0B: null, systematic mutation set, mutant is among the smallest 5% of haploid deletion strains PMID:12089449
- MRP1: null, systematic mutation set, mutant is among the smallest 5% of haploid deletion strains PMID:12089449
- RRP8: null, systematic mutation set, mutant is among the smallest 5% of haploid deletion strains PMID:12089449
- AEP3 (Aep3p): null, systematic mutation set, mutant is among the smallest 5% of haploid deletion strains PMID:12089449
- UAF30: null, systematic mutation set, mutant is among the smallest 5% of haploid deletion strains PMID:12089449
- ATP11: null, systematic mutation set, mutant is among the smallest 5% of haploid deletion strains PMID:12089449
- MGM101: null, systematic mutation set, mutant is among the smallest 5% of haploid deletion strains PMID:12089449
- BUD19: null, systematic mutation set, mutant is among the smallest 5% of haploid deletion strains PMID:12089449
- OXA1: null, systematic mutation set, mutant is among the smallest 5% of haploid deletion strains PMID:12089449
- MDM12 (ERMES complex subunit MDM12): null, systematic mutation set, mutant is among the smallest 5% of haploid deletion strains PMID:12089449
- UGO1: null, systematic mutation set, mutant is among the smallest 5% of haploid deletion strains PMID:12089449
- MRPL31: null, systematic mutation set, mutant is among the smallest 5% of haploid deletion strains PMID:12089449
- MMM1: null, systematic mutation set, mutant is among the smallest 5% of haploid deletion strains PMID:12089449
- MRPL9: null, systematic mutation set, mutant is among the smallest 5% of haploid deletion strains PMID:12089449
- MSR1: null, systematic mutation set, mutant is among the smallest 5% of haploid deletion strains PMID:12089449
- POR1: null, systematic mutation set, mutant is among the smallest 5% of haploid deletion strains PMID:12089449; null, classical genetics, reduction in cell size relative to wt PMID:38290597
- GPB2: null, homozygous diploid, systematic mutation set, saturated glucose culture, dose-dependent PMID:12477387
- SNF12: null, systematic mutation set, mutant is among the smallest 5% of haploid deletion strains PMID:12089449
- YJR114W: overexpression, classical genetics PMID:23234503; null, homozygous diploid, systematic mutation set PMID:23234503
- RPL1B: null, systematic mutation set, mutant is among the smallest 5% of haploid deletion strains PMID:12089449
- MRPL38: null, systematic mutation set, mutant is among the smallest 5% of haploid deletion strains PMID:12089449
- ZUO1: null, systematic mutation set, mutant is among the smallest 5% of haploid deletion strains PMID:12089449
- ATP17: null, systematic mutation set, mutant is among the smallest 5% of haploid deletion strains PMID:12089449
- RPP2B: null, systematic mutation set, mutant is among the smallest 5% of haploid deletion strains PMID:12089449
- YNL226W: null, systematic mutation set, mutant is among the smallest 5% of haploid deletion strains PMID:12089449
- GLO3: null, systematic mutation set, mutant is among the smallest 5% of haploid deletion strains PMID:12089449
- MTQ2: null, systematic mutation set, mutant is among the smallest 5% of haploid deletion strains PMID:12089449
- YKL169C: null, systematic mutation set, mutant is among the smallest 5% of haploid deletion strains PMID:12089449
- YDL062W: null, systematic mutation set, mutant is among the smallest 5% of haploid deletion strains PMID:12089449
- FYV7: null, systematic mutation set, mutant is among the smallest 5% of haploid deletion strains PMID:12089449
- RPL12B: null, homozygous diploid, large-scale survey, small cell size; weak defect PMID:11452010
- RPL19A: null, systematic mutation set, mutant is among the smallest 5% of haploid deletion strains PMID:12089449
- PHO85: null, systematic mutation set, mutant is among the smallest 5% of haploid deletion strains PMID:12089449
- MSE1 (glutamate--tRNA ligase MSE1): null, systematic mutation set, mutant is among the smallest 5% of haploid deletion strains PMID:12089449
- RPS19B: null, systematic mutation set, mutant is among the smallest 5% of haploid deletion strains PMID:12089449
- KNH1 (Knh1p): null, systematic mutation set, mutant is among the smallest 5% of haploid deletion strains PMID:12089449
- SCO1: null, systematic mutation set, mutant is among the smallest 5% of haploid deletion strains PMID:12089449
- AFT1: null, systematic mutation set, mutant is among the smallest 5% of haploid deletion strains PMID:12089449
- ATP1: null, systematic mutation set, mutant is among the smallest 5% of haploid deletion strains PMID:12089449
- VPS54: null, systematic mutation set, mutant is among the smallest 5% of haploid deletion strains PMID:12089449
- YNL228W: null, systematic mutation set, mutant is among the smallest 5% of haploid deletion strains PMID:12089449
- ATP12: null, systematic mutation set, mutant is among the smallest 5% of haploid deletion strains PMID:12089449
- AEP2 (Aep2p): null, systematic mutation set, mutant is among the smallest 5% of haploid deletion strains PMID:12089449
- HFI1: null, homozygous diploid, systematic mutation set, saturated glucose culture PMID:12477387
- MCK1: null, homozygous diploid, systematic mutation set, saturated glucose culture PMID:12477387
- NUC1: null, classical genetics, SC glucose, reduced size in early stationary phase; 10% reduction PMID:17244531
- QRI5: null, systematic mutation set, mutant is among the smallest 5% of haploid deletion strains PMID:12089449
- RPL5: null, heterozygous diploid, systematic mutation set, mutant is among the smallest 5% of heterozygous diploid deletion strains PMID:12089449
- CDC25: reduction of function, classical genetics PMID:16549685; misexpression, classical genetics PMID:22575457
- ARX1: null, systematic mutation set, mutant is among the smallest 5% of haploid deletion strains PMID:12089449
- RPS8A: null, systematic mutation set, mutant is among the smallest 5% of haploid deletion strains PMID:12089449
- JJJ1 (Jjj1p): null, systematic mutation set, mutant is among the smallest 5% of haploid deletion strains PMID:12089449
- RPS21A: null, systematic mutation set, mutant is among the smallest 5% of haploid deletion strains PMID:12089449
- MAK21 (RNA-binding ribosome biosynthesis protein MAK21): null, heterozygous diploid, systematic mutation set, mutant is among the smallest 5% of heterozygous diploid deletion strains PMID:12089449
- TIM12: null, heterozygous diploid, systematic mutation set, mutant is among the smallest 5% of heterozygous diploid deletion strains PMID:12089449
- MIP1: null, systematic mutation set, mutant is among the smallest 5% of haploid deletion strains PMID:12089449
- RPL31A: null, systematic mutation set, mutant is among the smallest 5% of haploid deletion strains PMID:12089449
- RPA14: null, systematic mutation set, mutant is among the smallest 5% of haploid deletion strains PMID:12089449
- MDM10: null, systematic mutation set, mutant is among the smallest 5% of haploid deletion strains PMID:12089449
- MAC1: null, systematic mutation set, mutant is among the smallest 5% of haploid deletion strains PMID:12089449
- CDH1: null, systematic mutation set, mutant is among the smallest 5% of haploid deletion strains PMID:12089449; null, classical genetics PMID:26310445
- NOC2: null, heterozygous diploid, systematic mutation set, mutant is among the smallest 5% of heterozygous diploid deletion strains PMID:12089449
- MRPS35: null, systematic mutation set, mutant is among the smallest 5% of haploid deletion strains PMID:12089449
- NOG1: null, heterozygous diploid, systematic mutation set, mutant is among the smallest 5% of heterozygous diploid deletion strains PMID:12089449
- YGR064W: null, systematic mutation set, mutant is among the smallest 5% of haploid deletion strains PMID:12089449
- SLT2: null, homozygous diploid, systematic mutation set, saturated glucose culture PMID:12477387
- RPS28B: null, systematic mutation set, mutant is among the smallest 5% of haploid deletion strains PMID:12089449
- BAT1: null, classical genetics, during G1 average size of cells is 65% of wt PMID:8692959; null, classical genetics, minimal, reduction in both the birth size and mean cell size in asynchronous cultures PMID:37497662
- SAG1: null, classical genetics, Smaller cell size at G1 PMID:34575807
- RPA190 (DNA-directed RNA polymerase I core subunit RPA190): null, heterozygous diploid, systematic mutation set, mutant is among the smallest 5% of heterozygous diploid deletion strains PMID:12089449
- RML2: null, systematic mutation set, mutant is among the smallest 5% of haploid deletion strains PMID:12089449
- RAI1: null, systematic mutation set, mutant is among the smallest 5% of haploid deletion strains PMID:12089449
- MSF1: null, systematic mutation set, mutant is among the smallest 5% of haploid deletion strains PMID:12089449
- RPL17A: null, heterozygous diploid, systematic mutation set, mutant is among the smallest 5% of heterozygous diploid deletion strains PMID:12089449
- SPT3: null, homozygous diploid, systematic mutation set, saturated glucose culture PMID:12477387
- SKY1 (serine/threonine protein kinase SKY1): null, systematic mutation set, mutant is among the smallest 5% of haploid deletion strains PMID:12089449
- PHO5: null, systematic mutation set, mutant is among the smallest 5% of haploid deletion strains PMID:12089449
- ATP4: null, systematic mutation set, mutant is among the smallest 5% of haploid deletion strains PMID:12089449
- CYT1: null, systematic mutation set, mutant is among the smallest 5% of haploid deletion strains PMID:12089449
- MRPL8: null, systematic mutation set, mutant is among the smallest 5% of haploid deletion strains PMID:12089449
- WHI5: null, systematic mutation set, mutant is among the smallest 5% of haploid deletion strains PMID:12089449; null, homozygous diploid, systematic mutation set, saturated glucose culture, dose-dependent PMID:12477387; null, classical genetics, dramatic reduction in cell size relative to wt PMID:15210110; 3 more
- ALG13: null, heterozygous diploid, systematic mutation set, mutant is among the smallest 5% of heterozygous diploid deletion strains PMID:12089449
- OST3: null, homozygous diploid, large-scale survey, small cell size; moderate defect PMID:11452010
- CLN3: activation, classical genetics, cell size reduced to one-half that of wt, as measured by volume, protein content and dry mass PMID:7001255; activation, heterozygous diploid, heterozygous diploids have a cell size intermediate between a wt haploid and diploid, as measured by PMID:7001255; unspecified, classical genetics PMID:7021310; 2 more
- MSK1: null, systematic mutation set, mutant is among the smallest 5% of haploid deletion strains PMID:12089449
- RPL36B: overexpression, classical genetics PMID:23234503; null, homozygous diploid, systematic mutation set PMID:23234503
- YLL044W: null, systematic mutation set, mutant is among the smallest 5% of haploid deletion strains PMID:12089449
- RPL39: null, homozygous diploid, large-scale survey, small cell size; weak defect PMID:11452010
- PRS3: null, systematic mutation set, mutant is among the smallest 5% of haploid deletion strains PMID:12089449
- AVL9: null, systematic mutation set, mutant is among the smallest 5% of haploid deletion strains PMID:12089449
- GUP1: null, homozygous diploid, large-scale survey, small cell size; weak defect PMID:11452010
- MRPL23: null, systematic mutation set, mutant is among the smallest 5% of haploid deletion strains PMID:12089449
- RPS0A: null, systematic mutation set, mutant is among the smallest 5% of haploid deletion strains PMID:12089449
- LTV1: null, systematic mutation set, mutant is among the smallest 5% of haploid deletion strains PMID:12089449
- SEC7: repressible, classical genetics, YPD | synchronized by elutriation, rapid and complete growth block in elutriated G1 phase cells released into rich media PMID:34713806
- BUD20: null, homozygous diploid, large-scale survey, small cell size; moderate defect PMID:11452010; null, systematic mutation set, mutant is among the smallest 5% of haploid deletion strains PMID:12089449
- RPL34B: null, homozygous diploid, systematic mutation set, saturated glucose culture PMID:12477387
- NAM2 (leucine--tRNA ligase NAM2): null, systematic mutation set, mutant is among the smallest 5% of haploid deletion strains PMID:12089449
- GAL80: null, homozygous diploid, systematic mutation set, saturated glucose culture PMID:12477387
- YLR402W: null, systematic mutation set, mutant is among the smallest 5% of haploid deletion strains PMID:12089449
- RPL37B: null, systematic mutation set, mutant is among the smallest 5% of haploid deletion strains PMID:12089449
- MRPL17: null, systematic mutation set, mutant is among the smallest 5% of haploid deletion strains PMID:12089449
- HPM1: null, systematic mutation set, mutant is among the smallest 5% of haploid deletion strains PMID:12089449
- SFP1: null, homozygous diploid, large-scale survey, small cell size; weak defect PMID:11452010; null, systematic mutation set, mutant is among the smallest 5% of haploid deletion strains PMID:12089449; null, classical genetics, decreased cell size in both glucose and ethanol containing media PMID:21964263
- MRPS28: null, systematic mutation set, mutant is among the smallest 5% of haploid deletion strains PMID:12089449
- EUG1 (protein disulfide isomerase EUG1): null, systematic mutation set, mutant is among the smallest 5% of haploid deletion strains PMID:12089449
- CIP1: null, classical genetics, cell size distribution of pre-START arrested cells is shifter PMID:27005485
- YDR417C: null, systematic mutation set, mutant is among the smallest 5% of haploid deletion strains PMID:12089449
- TPN1: null, classical genetics, reduced mean and medial cell size PMID:17696614
- YPL142C: null, heterozygous diploid, systematic mutation set, mutant is among the smallest 5% of heterozygous diploid deletion strains PMID:12089449
- EXO1: null, systematic mutation set, mutant is among the smallest 5% of haploid deletion strains PMID:12089449
- DIA4: null, systematic mutation set, mutant is among the smallest 5% of haploid deletion strains PMID:12089449
- CHS3: null, classical genetics, maximum volume of cells near the end of their replicative lifespan is decreased to about 50% that of PMID:29189912
- VPS51: null, systematic mutation set, mutant is among the smallest 5% of haploid deletion strains PMID:12089449
- YVH1: null, systematic mutation set, mutant is among the smallest 5% of haploid deletion strains PMID:12089449
- SLG1 (Slg1p): null, homozygous diploid, systematic mutation set, saturated glucose culture PMID:12477387
- CLB6: null, classical genetics PMID:7651421
- RRG1: null, systematic mutation set, mutant is among the smallest 5% of haploid deletion strains PMID:12089449
- QCR10: null, systematic mutation set, mutant is among the smallest 5% of haploid deletion strains PMID:12089449
- FZO1: null, systematic mutation set, mutant is among the smallest 5% of haploid deletion strains PMID:12089449
- SSA4: null, systematic mutation set, mutant is among the smallest 5% of haploid deletion strains PMID:12089449
- FMC1: null, homozygous diploid, systematic mutation set, saturated glucose culture PMID:12477387
- BUD16: null, classical genetics, reduced mean and medial cell size PMID:17696614
- PMT2 (dolichyl-phosphate-mannose-protein mannosyltransferase PMT2): null, homozygous diploid, large-scale survey, small cell size; weak defect PMID:11452010
- RSA1: null, systematic mutation set, mutant is among the smallest 5% of haploid deletion strains PMID:12089449
- MRPL15 (mitochondrial 54S ribosomal protein mL57 MRPL15): null, systematic mutation set, mutant is among the smallest 5% of haploid deletion strains PMID:12089449
- YLR184W: null, systematic mutation set, mutant is among the smallest 5% of haploid deletion strains PMID:12089449
- RPL2B: null, systematic mutation set, mutant is among the smallest 5% of haploid deletion strains PMID:12089449
- RPS13: null, heterozygous diploid, systematic mutation set, mutant is among the smallest 5% of heterozygous diploid deletion strains PMID:12089449
- CTS1: null, classical genetics, maximum volume of cells near the end of their replicative lifespan is decreased to about 50% that of PMID:29189912
- AIM22: null, systematic mutation set, mutant is among the smallest 5% of haploid deletion strains PMID:12089449
- SRM1: null, heterozygous diploid, systematic mutation set, saturated glucose culture, dose-dependent PMID:12477387
- YGR219W: null, systematic mutation set, mutant is among the smallest 5% of haploid deletion strains PMID:12089449
- ERG28: null, homozygous diploid, large-scale survey, small cell size; moderate defect PMID:11452010

Further genes annotated to more specific terms (1):
FAR1

Child terms with annotated genes: cell size: decreased (ethanol) (1)
